# GO0010888 negative regulation of lipid storage

Organism: Mus musculus
Source: miEAA, miRWalk GO mature

microRNAs (4):
mmu-let-7b-5p, mmu-miR-19b-3p, mmu-miR-24-3p, mmu-miR-33-5p
